Organism: Homo sapiens
Source: miEAA, NPInter mature

microRNAs (27):
hsa-miR-330-3p hsa-miR-1248 hsa-miR-4262 hsa-miR-151a-3p hsa-miR-942-5p hsa-miR-877-3p hsa-miR-205-5p hsa-miR-4267 hsa-miR-382-5p hsa-miR-766-3p hsa-miR-1236-3p hsa-miR-542-3p hsa-miR-29b-2-5p hsa-miR-181b-3p hsa-miR-345-5p hsa-miR-3182 hsa-miR-130b-3p hsa-miR-512-3p hsa-miR-224-5p hsa-miR-326 hsa-miR-489-3p hsa-miR-431-5p hsa-miR-22-3p hsa-miR-1298-5p hsa-miR-769-3p
hsa-miR-508-3p hsa-miR-628-3p

microRNA set: GPATCH4
